Organism: Homo sapiens
Source: ChEA3 tissue library, liver
Content: genes co-expressed with the factor in samples of this tissue

Co-expressed genes (300):
RP11-357E16.1, FGF3, KRT43P, LY6H, SEZ6L, RSPO4, KRTAP19-6, MTND4LP3, OLIG3, SMYD2, STRA6, ANGEL2, LIX1, SOX13, BSX, ZC3H11A, APCDD1, PLPPR5, ALLC, TMEM183A, SIGLEC1, RP1-73A14.2, AC092162.2, GPX5, AJAP1,
NSL1, NOTUM, IGDCC3, MYH7B, LRRC45, OTOG, SCGB3A1, ZNF232, FGF20, RP11-118M12.2, TMEM81, IGHV3-30-2, ASPSCR1, FREM1, NXPH3, KCNJ5, ELOCP5, TRAV37, FLVCR1, BGN, RPS20P25, NKAIN4, AGER, ZAP70, ZNF736P7Y,
DKK2, KCNJ9, LDLRAD2, PKD2L1, RBP1, TTC29, LALBA, RP11-216N14.10, KRT74, CD8B, RP11-93K22.7, PCP4, PRR9, ASCL5, RP11-302F12.4, AC068724.1, CABS1, MX2, C1QTNF5, ARAFP1, MGP, GFRA3, IGLVI-38, WIF1, RP11-399K21.5,
OLFML2B, DUX4L10, DUX4L11, DUX4L14, DUX4L15, CHIT1, SLC38A11, KRTAP20-1, CEMP1, RASL11B, MFAP2, PABPN1, C1QTNF3, RPS6KC1, TTLL3, ZNF385A, TUBA5P, NKD1, FRRS1L, DEFA5, TRH, CPNE9, WASH7P, RP11-234B24.5, CITED1,
RP11-104C4.4, RP1-200G19.1, SCO2, KRT28, SHISA6, DAZ1, ENPP7P13, CNMD, SP7, HS3ST4, RP11-561N12.8, TSPY18P, TSPY19P, AC079112.1, ACTA2, SP6, THY1, IGHV3OR16-12, APOA2, ZNF362, CDY10P, LSM1P2, SLC35G4, KLHL12, CTC-320C6.1,
HABP4, BACC1, CTD-2017D15.1, KCNJ10, RPS29P13, DDAH2, NPFF, BNIP3P7, PDLIM3, CCDC182, PTP4A3, RASGRF1, DSTYK, RP11-104C4.2, LEF1, IFFO1, SMCO2, AC010967.1, CPA6, RP13-147D17.1, TNFSF12-TNFSF13, INAFM1, KBTBD11-OT1, IRF7, AC016696.1,
FOXS1, ZBTB17, RP11-46I8.4, MCRIP1, PARVG, AC016561.1, PRELID3BP10, PHOX2A, RAC3, WASH3P, IFI6, SLC32A1, BCL7C, ADAM6, OFD1P3Y, TRIM60P19, CHRNA3, COG4, ETV5, RP11-215H18.5, SSBP4, IRF9, DPP3P2, STARD3, CTSC,
DACT1, GM2A, TNFRSF14, CHGB, ARMCX7P, SNRPE, RCN3, AL355480.2, C1QA, BGLAP, RPS9, AC079767.3, CDK10, NPEPL1, PFDN5, DYRK4, BMS1P8, NRXN3, ASCL2, DTX3, GNG4, RARRES2P8, NCF4, RP11-861L17.2, CIMIP1,
TCF7, INSM1, RPL6P5, TMEM9, STRADA, HEY1, PLEKHO1, CD72, VASH1, AL513523.1, AL513523.2, RP5-937E21.1, UBTFL2, FAAP20, MACROH2A2, RPS4Y1, LBX1, PPP2R3B, CIRBP, MDM4, TATDN3, ENPP3, RP11-34P13.15, PCSK1N, NREP,
ACP5, PHB1P14, SERPINI1, DUX4L8, VWA5B2, KRTAP19-5, RERE, RP11-351O2.2, EGFL7, LGALS9, CTD-2526A2.6, MTND5P41, RP11-1437A8.7, RP11-23E10.7, CACNA1S, CTBP1, PECAM1, RBM6, PLPPR1, MBD3, ISG15, DRC11, CNTNAP3B, ADIPOR1, RING1,
TRIB2, LRRTM1, CCL18, IFI30, CCDC102B, APLN, CLK2, CCL8, VPS28, KIAA1755, AC007967.2, RASSF4, OSBPL7, RAX, FOLR2, TNFRSF19, RPSAP62, SMOC2, LORICRIN, CDK5RAP3, SUMO2P18, TLE5, TEN1-CDK3, SAMD1, RP11-135M8__A.1,
CTD-2369P2.12, RP11-172C16.5, CH17-128G5.1, NAGK, CHKB, CYCSP40, LGMN, RP11-589C21.1, TSPAN11, PYGO2, CRIPTO, SCRN2, LINGO1, TMCC1P1, TRIR, EIF4EP3, RP11-313I2.5, ZNF358, ATP5PBP4, SH2D4A, PRR14, ENTREP3, CTDNEP1, RPL3P4, DSPP

Transcription factor: GSX1 (GS homeobox 1)
